Organism: Homo sapiens
Source: Gene Ontology annotations
Aspect: biological process
Evidence codes: IDA direct assay; IEA electronic annotation

Genes annotated directly (3):
- DPEP1 (dipeptidase 1): involved in, IDA PMID:32325220; IEA
- DPEP2 (dipeptidase 2): involved in, IDA PMID:32325220; IEA
- DPEP3 (dipeptidase 3): involved in, IEA

GO term: leukotriene D4 catabolic process
The chemical reactions and pathways resulting in the breakdown of leukotriene D4.
Identifier: GO:1901749
Synonyms: leukotriene D4 breakdown; leukotriene D4 catabolism; leukotriene D4 degradation
Parent terms: is a leukotriene catabolic process; is a sulfur compound catabolic process; is a icosanoid catabolic process
